Gene list: GOBP_POSTSYNAPTIC_DENSITY_ORGANIZATION
Species: Homo sapiens
Database: MSigDB 2026.2.Hs, GO biological process
Description: postsynaptic density organization
Exact source: GO:0097106

Members (51):
ABI3, ARF6, C1QL2, C1QL3, CADM1, CASKIN1, CBLN1, CDH2, CFL1, CNTNAP1, CRIPT, CSMD2, DLG1, DLG2, DLG3, DLG4, GIT1, GRID2, IL1RAP, IQSEC2, ITGB3, LATS1, LILRB2, LRFN1, LRFN4,
LRRC4, LRRC4B, LRRTM2, NLGN1, NLGN2, NPTX1, NRXN1, NRXN2, NRXN3, OPHN1, PPFIA2, PRICKLE1, PRICKLE2, PTEN, PTK2B, PTPRS, RAPSN, RELN, SHANK1, SHANK3, SLC30A1, SYNGAP1, TANC2, TMEM108, ZDHHC12,
ZMYND8
